microRNA set: negative regulation of small GTPase mediated signal transduction (GO:0051058)
Species: Homo sapiens
Database: miEAA, GO Annotations indirect mature

microRNAs (229):
hsa-let-7a-5p, hsa-let-7b-5p, hsa-miR-1-3p, hsa-miR-103b, hsa-miR-106a-5p, hsa-miR-106b-5p, hsa-miR-1226-5p, hsa-miR-124-3p, hsa-miR-1249-5p, hsa-miR-1253, hsa-miR-125a-5p, hsa-miR-1273h-5p, hsa-miR-1277-5p, hsa-miR-128-3p, hsa-miR-130a-3p, hsa-miR-130b-3p, hsa-miR-130b-5p, hsa-miR-1321, hsa-miR-1343-5p, hsa-miR-141-5p, hsa-miR-142-3p, hsa-miR-1468-3p, hsa-miR-149-3p, hsa-miR-15a-5p, hsa-miR-15b-5p,
hsa-miR-16-5p, hsa-miR-17-5p, hsa-miR-181a-5p, hsa-miR-1827, hsa-miR-186-5p, hsa-miR-188-5p, hsa-miR-190a-3p, hsa-miR-192-5p, hsa-miR-195-5p, hsa-miR-199a-5p, hsa-miR-19a-3p, hsa-miR-19b-3p, hsa-miR-208a-3p, hsa-miR-208b-3p, hsa-miR-20a-5p, hsa-miR-20b-5p, hsa-miR-214-3p, hsa-miR-215-5p, hsa-miR-216a-3p, hsa-miR-218-5p, hsa-miR-26b-5p, hsa-miR-27a-3p, hsa-miR-27b-3p, hsa-miR-301a-3p, hsa-miR-301b-3p,
hsa-miR-3065-3p, hsa-miR-3065-5p, hsa-miR-30a-5p, hsa-miR-30b-3p, hsa-miR-30b-5p, hsa-miR-30c-1-3p, hsa-miR-30c-2-3p, hsa-miR-30c-5p, hsa-miR-30d-5p, hsa-miR-30e-5p, hsa-miR-3122, hsa-miR-3148, hsa-miR-3150a-3p, hsa-miR-3151-3p, hsa-miR-3165, hsa-miR-3173-3p, hsa-miR-3175, hsa-miR-3182, hsa-miR-3192-3p, hsa-miR-32-5p, hsa-miR-3200-3p, hsa-miR-329-3p, hsa-miR-330-3p, hsa-miR-335-5p, hsa-miR-340-3p,
hsa-miR-340-5p, hsa-miR-342-5p, hsa-miR-3606-5p, hsa-miR-3613-3p, hsa-miR-3616-3p, hsa-miR-3617-3p, hsa-miR-3619-5p, hsa-miR-362-3p, hsa-miR-3622a-3p, hsa-miR-3622b-3p, hsa-miR-3658, hsa-miR-3665, hsa-miR-3666, hsa-miR-3681-3p, hsa-miR-3688-3p, hsa-miR-3689a-3p, hsa-miR-3689b-3p, hsa-miR-3689c, hsa-miR-371b-5p, hsa-miR-373-5p, hsa-miR-376a-3p, hsa-miR-376b-3p, hsa-miR-377-3p, hsa-miR-383-3p, hsa-miR-3913-5p,
hsa-miR-3929, hsa-miR-3941, hsa-miR-424-5p, hsa-miR-4291, hsa-miR-4293, hsa-miR-4295, hsa-miR-4428, hsa-miR-4432, hsa-miR-4433a-3p, hsa-miR-4477a, hsa-miR-4478, hsa-miR-450a-1-3p, hsa-miR-4510, hsa-miR-4512, hsa-miR-4517, hsa-miR-4524a-5p, hsa-miR-4524b-5p, hsa-miR-454-3p, hsa-miR-4649-3p, hsa-miR-4664-5p, hsa-miR-4684-5p, hsa-miR-4721, hsa-miR-4728-5p, hsa-miR-4736, hsa-miR-4739,
hsa-miR-4756-5p, hsa-miR-4762-3p, hsa-miR-4764-5p, hsa-miR-4768-3p, hsa-miR-4789-5p, hsa-miR-4797-5p, hsa-miR-484, hsa-miR-485-5p, hsa-miR-491-3p, hsa-miR-491-5p, hsa-miR-494-3p, hsa-miR-497-5p, hsa-miR-499a-5p, hsa-miR-5011-5p, hsa-miR-503-5p, hsa-miR-510-3p, hsa-miR-519a-3p, hsa-miR-519b-3p, hsa-miR-519c-3p, hsa-miR-519d-3p, hsa-miR-526b-3p, hsa-miR-526b-5p, hsa-miR-544b, hsa-miR-545-3p, hsa-miR-548aj-5p,
hsa-miR-548ao-5p, hsa-miR-548aw, hsa-miR-548ax, hsa-miR-548az-5p, hsa-miR-548c-3p, hsa-miR-548f-5p, hsa-miR-548g-5p, hsa-miR-548n, hsa-miR-548t-5p, hsa-miR-548x-5p, hsa-miR-551b-5p, hsa-miR-5585-5p, hsa-miR-580-3p, hsa-miR-586, hsa-miR-590-3p, hsa-miR-603, hsa-miR-6073, hsa-miR-6074, hsa-miR-6083, hsa-miR-6124, hsa-miR-6127, hsa-miR-6129, hsa-miR-6130, hsa-miR-6133, hsa-miR-616-5p,
hsa-miR-625-3p, hsa-miR-646, hsa-miR-6510-5p, hsa-miR-6513-5p, hsa-miR-664a-3p, hsa-miR-665, hsa-miR-6732-5p, hsa-miR-6752-5p, hsa-miR-6757-5p, hsa-miR-6763-5p, hsa-miR-6765-3p, hsa-miR-6770-5p, hsa-miR-6771-3p, hsa-miR-6779-5p, hsa-miR-6780a-5p, hsa-miR-6785-5p, hsa-miR-6787-3p, hsa-miR-6788-5p, hsa-miR-6797-5p, hsa-miR-6799-5p, hsa-miR-6804-3p, hsa-miR-6808-5p, hsa-miR-6813-3p, hsa-miR-6825-5p, hsa-miR-6827-3p,
hsa-miR-6838-5p, hsa-miR-6842-5p, hsa-miR-6849-3p, hsa-miR-6866-3p, hsa-miR-6883-5p, hsa-miR-6884-5p, hsa-miR-6890-3p, hsa-miR-6891-5p, hsa-miR-6893-5p, hsa-miR-7106-5p, hsa-miR-7110-5p, hsa-miR-7160-5p, hsa-miR-7162-3p, hsa-miR-744-5p, hsa-miR-761, hsa-miR-769-5p, hsa-miR-8063, hsa-miR-8087, hsa-miR-8485, hsa-miR-887-5p, hsa-miR-891b, hsa-miR-921, hsa-miR-922, hsa-miR-92a-2-5p, hsa-miR-92a-3p,
hsa-miR-92b-3p, hsa-miR-93-5p, hsa-miR-939-5p, hsa-miR-940
